Organism: Homo sapiens
Source: miEAA, NPInter mature

microRNAs (170):
hsa-miR-103a-2-5p, hsa-miR-106a-3p, hsa-miR-10a-3p, hsa-miR-10b-3p, hsa-miR-1224-3p, hsa-miR-1251-5p, hsa-miR-125a-3p, hsa-miR-125b-5p, hsa-miR-1271-3p, hsa-miR-129-5p, hsa-miR-1298-5p, hsa-miR-1306-3p, hsa-miR-130a-3p, hsa-miR-130b-3p, hsa-miR-135b-5p, hsa-miR-136-3p, hsa-miR-138-2-3p, hsa-miR-139-3p, hsa-miR-140-3p, hsa-miR-144-3p, hsa-miR-145-3p, hsa-miR-147b-3p, hsa-miR-152-3p, hsa-miR-154-3p, hsa-miR-155-3p,
hsa-miR-182-3p, hsa-miR-186-3p, hsa-miR-18a-3p, hsa-miR-18b-5p, hsa-miR-196a-5p, hsa-miR-196b-3p, hsa-miR-199a-5p, hsa-miR-199b-5p, hsa-miR-19b-1-5p, hsa-miR-200a-5p, hsa-miR-205-5p, hsa-miR-208a-3p, hsa-miR-208b-3p, hsa-miR-21-3p, hsa-miR-212-5p, hsa-miR-214-5p, hsa-miR-216a-3p, hsa-miR-217-5p, hsa-miR-22-3p, hsa-miR-221-3p, hsa-miR-223-3p, hsa-miR-224-5p, hsa-miR-23a-3p, hsa-miR-23b-3p, hsa-miR-23c,
hsa-miR-25-3p, hsa-miR-27b-3p, hsa-miR-28-3p, hsa-miR-29a-5p, hsa-miR-29b-2-5p, hsa-miR-300, hsa-miR-301a-3p, hsa-miR-301b-3p, hsa-miR-30b-3p, hsa-miR-31-5p, hsa-miR-3116, hsa-miR-3129-5p, hsa-miR-3139, hsa-miR-3167, hsa-miR-3175, hsa-miR-320b, hsa-miR-320c, hsa-miR-320d, hsa-miR-329-3p, hsa-miR-335-3p, hsa-miR-338-3p, hsa-miR-339-5p, hsa-miR-33a-3p, hsa-miR-33b-3p, hsa-miR-340-5p,
hsa-miR-342-3p, hsa-miR-346, hsa-miR-34a-3p, hsa-miR-34c-5p, hsa-miR-3529-5p, hsa-miR-3606-3p, hsa-miR-3609, hsa-miR-361-3p, hsa-miR-3613-3p, hsa-miR-362-5p, hsa-miR-363-5p, hsa-miR-365a-3p, hsa-miR-365b-3p, hsa-miR-3666, hsa-miR-367-3p, hsa-miR-3681-3p, hsa-miR-369-3p, hsa-miR-370-3p, hsa-miR-371a-3p, hsa-miR-374a-3p, hsa-miR-374b-3p, hsa-miR-376a-3p, hsa-miR-376b-3p, hsa-miR-376c-3p, hsa-miR-377-3p,
hsa-miR-378a-5p, hsa-miR-378b, hsa-miR-378c, hsa-miR-378d, hsa-miR-378e, hsa-miR-378f, hsa-miR-378h, hsa-miR-378i, hsa-miR-379-3p, hsa-miR-381-3p, hsa-miR-382-5p, hsa-miR-409-5p, hsa-miR-422a, hsa-miR-425-5p, hsa-miR-4295, hsa-miR-4319, hsa-miR-433-3p, hsa-miR-4429, hsa-miR-4452, hsa-miR-4458, hsa-miR-449a, hsa-miR-449b-3p, hsa-miR-4500, hsa-miR-452-3p, hsa-miR-454-3p,
hsa-miR-455-3p, hsa-miR-4676-3p, hsa-miR-4686, hsa-miR-4715-3p, hsa-miR-4735-5p, hsa-miR-4782-5p, hsa-miR-4786-3p, hsa-miR-485-3p, hsa-miR-486-3p, hsa-miR-487a-3p, hsa-miR-487b-3p, hsa-miR-488-3p, hsa-miR-490-3p, hsa-miR-491-3p, hsa-miR-493-5p, hsa-miR-494-3p, hsa-miR-499a-3p, hsa-miR-500b-5p, hsa-miR-5195-3p, hsa-miR-524-5p, hsa-miR-532-3p, hsa-miR-542-3p, hsa-miR-543, hsa-miR-548a-3p, hsa-miR-548g-3p,
hsa-miR-548o-3p, hsa-miR-582-3p, hsa-miR-6072, hsa-miR-613, hsa-miR-655-3p, hsa-miR-665, hsa-miR-668-3p, hsa-miR-6884-5p, hsa-miR-6893-3p, hsa-miR-7-2-3p, hsa-miR-708-3p, hsa-miR-758-3p, hsa-miR-876-5p, hsa-miR-877-3p, hsa-miR-892c-3p, hsa-miR-9-5p, hsa-miR-92a-1-5p, hsa-miR-92b-3p, hsa-miR-93-3p, hsa-miR-96-5p

microRNA set: GAS5
